Organism: Homo sapiens
Source: Enrichr library Rummagene transcription factors
Set type: gene sets mined from supplementary tables of open-access papers
Resource: https://rummagene.com/

Genes (113):
- ABTB2 (ankyrin repeat and BTB domain containing 2)
- ADAMTS12 (ADAM metallopeptidase with thrombospondin type 1 motif 12)
- ADAMTS8 (ADAM metallopeptidase with thrombospondin type 1 motif 8)
- ADGRF1 (adhesion G protein-coupled receptor F1)
- AFAP1L1 (actin filament associated protein 1 like 1)
- ANO10 (anoctamin 10)
- ARHGAP29 (Rho GTPase activating protein 29)
- ASXL1 (ASXL transcriptional regulator 1)
- ATP2C2 (ATPase secretory pathway Ca2+ transporting 2)
- BDKRB2 (bradykinin receptor B2)
- BMP4 (bone morphogenetic protein 4)
- BNIP2 (BCL2 interacting protein 2)
- CACHD1 (cache domain containing 1)
- CASS4 (Cas scaffold protein family member 4)
- CAST (calpastatin)
- CCDC80 (coiled-coil domain containing 80)
- CDC42EP3 (CDC42 effector protein 3)
- CDC7 (cell division cycle 7)
- CEMIP2 (cell migration inducing hyaluronidase 2)
- CRTC3 (CREB regulated transcription coactivator 3)
- CSMD1 (CUB and Sushi multiple domains 1)
- DACT1 (dishevelled binding antagonist of beta catenin 1)
- DAPK1 (death associated protein kinase 1)
- DAW1 (dynein assembly factor with WD repeats 1)
- DCLK3 (doublecortin like kinase 3)
- DEK (DEK proto-oncogene)
- DEPTOR (DEP domain containing MTOR interacting protein)
- DLG2 (discs large MAGUK scaffold protein 2)
- DNAJC6 (DnaJ heat shock protein family (Hsp40) member C6)
- DOCK1 (dedicator of cytokinesis 1)
- DPF3 (double PHD fingers 3)
- EPB41L4B (erythrocyte membrane protein band 4.1 like 4B)
- ERCC6L2 (ERCC excision repair 6 like 2)
- EVA1A (eva-1 homolog A, regulator of programmed cell death)
- F3 (coagulation factor III, tissue factor)
- FAM114A2 (family with sequence similarity 114 member A2)
- FAT3 (FAT atypical cadherin 3)
- FCHSD1 (FCH and double SH3 domains 1)
- FLNB (filamin B)
- FOXL1 (forkhead box L1)
- FOXP1 (forkhead box P1)
- FOXQ1 (forkhead box Q1)
- FSTL1 (follistatin like 1)
- GCK (glucokinase)
- GCNT1 (glucosaminyl (N-acetyl) transferase 1)
- GFRA2 (GDNF family receptor alpha 2)
- HEPACAM (hepatic and glial cell adhesion molecule)
- IL12A (interleukin 12A)
- KCNS1 (potassium voltage-gated channel modifier subfamily S member 1)
- KIF13A (kinesin family member 13A)
- KIR2DL1 (killer cell immunoglobulin like receptor, two Ig domains and long cytoplasmic tail 1)
- KIR2DL2 (killer cell immunoglobulin like receptor, two Ig domains and long cytoplasmic tail 2)
- KIR2DL3 (killer cell immunoglobulin like receptor, two Ig domains and long cytoplasmic tail 3)
- KIR2DL4 (killer cell immunoglobulin like receptor, two Ig domains and long cytoplasmic tail 4)
- KIR2DL5A (killer cell immunoglobulin like receptor, two Ig domains and long cytoplasmic tail 5A)
- KIR2DL5B (killer cell immunoglobulin like receptor, two Ig domains and long cytoplasmic tail 5B)
- KIR2DP1 (killer cell immunoglobulin like receptor, two Ig domains pseudogene 1)
- KIR2DS1 (killer cell immunoglobulin like receptor, two Ig domains and short cytoplasmic tail 1)
- KIR2DS2 (killer cell immunoglobulin like receptor, two Ig domains and short cytoplasmic tail 2)
- KIR2DS3 (killer cell immunoglobulin like receptor, two Ig domains and short cytoplasmic tail 3)
- KIR2DS4 (killer cell immunoglobulin like receptor, two Ig domains and short cytoplasmic tail 4 (gene/pseudogene))
- KIR2DS5 (killer cell immunoglobulin like receptor, two Ig domains and short cytoplasmic tail 5)
- KIR3DL1 (killer cell immunoglobulin like receptor, three Ig domains and long cytoplasmic tail 1)
- KIR3DL2 (killer cell immunoglobulin like receptor, three Ig domains and long cytoplasmic tail 2)
- KIR3DL3 (killer cell immunoglobulin like receptor, three Ig domains and long cytoplasmic tail 3)
- KIR3DP1 (killer cell immunoglobulin like receptor, three Ig domains pseudogene 1)
- KIR3DS1 (killer cell immunoglobulin like receptor, three Ig domains and short cytoplasmic tail 1)
- KLF9 (KLF transcription factor 9)
- LAYN (layilin)
- LEPROT (leptin receptor overlapping transcript)
- LIPC (lipase C, hepatic type)
- LRTM1 (leucine rich repeat transmembrane protein 1)
- MAS1 (MAS1 proto-oncogene, G protein-coupled receptor)
- MDH1 (malate dehydrogenase 1)
- MPRIP (myosin phosphatase Rho interacting protein)
- MRPL46 (mitochondrial ribosomal protein L46)
- MYOCD (myocardin)
- NEDD9 (neural precursor cell expressed, developmentally down-regulated 9)
- NIN (ninein)
- NR2F2 (nuclear receptor subfamily 2 group F member 2)
- NRXN3 (neurexin 3)
- OGFRL1 (opioid growth factor receptor like 1)
- PDHA1 (pyruvate dehydrogenase E1 subunit alpha 1)
- PLB1 (phospholipase B1)
- PLEKHA6 (pleckstrin homology domain containing A6)
- POMGNT2 (protein O-linked mannose N-acetylglucosaminyltransferase 2 (beta 1,4-))
- PRELID2 (PRELI domain containing 2)
- PRKCH (protein kinase C eta)
- PYGL (glycogen phosphorylase L)
- RAB11FIP1 (RAB11 family interacting protein 1)
- RASGRP3 (RAS guanyl releasing protein 3)
- RBM20 (RNA binding motif protein 20)
- RGMB (repulsive guidance molecule BMP co-receptor b)
- RPS6KA2 (ribosomal protein S6 kinase A2)
- SEC16B (SEC16 homolog B, endoplasmic reticulum export factor)
- SH3TC2 (SH3 domain and tetratricopeptide repeats 2)
- SLC12A2 (solute carrier family 12 member 2)
- SLC8A3 (solute carrier family 8 member A3)
- SMNDC1 (survival motor neuron domain containing 1)
- SRSF7 (serine and arginine rich splicing factor 7)
- STEAP3 (STEAP3 metalloreductase)
- STON2 (stonin 2)
- SYT16 (synaptotagmin 16)
- TENM2 (teneurin transmembrane protein 2)
- TEX36 (testis expressed 36)
- TGFB3 (transforming growth factor beta 3)
- TK2 (thymidine kinase 2)
- TMC1 (transmembrane channel like 1)
- TMOD3 (tropomodulin 3)
- TNFSF8 (TNF superfamily member 8)
- TTPAL (alpha tocopherol transfer protein like)
- UTRN (utrophin)
- ZNF706 (zinc finger protein 706)

Gene list: PMC6499311-supp Gr.243345.118 Supplemental Table S8.xlsx-S8F Het1A-GATA6 2D 5X closed-Nearest Ensembl GATA6
Study: PMC6499311
